GO term: tetrapyrrole biosynthetic process
Species: Candida tropicalis MYA-3404
Database: Gene Ontology annotations
Description: The chemical reactions and pathways leading to the formation of tetrapyrroles, natural pigments containing four pyrrole rings joined by one-carbon units linking position 2 of one pyrrole ring to position 5 of the next.
Identifier: GO:0033014
Synonyms: tetrapyrrole anabolism; tetrapyrrole biosynthesis; tetrapyrrole formation; tetrapyrrole synthesis
Parent terms: is a biosynthetic process; is a tetrapyrrole metabolic process
Child terms with annotated genes: porphyrin-containing compound biosynthetic process (10)
Aspect: biological process
Evidence codes: IEA electronic annotation

Genes annotated directly: acts upstream of or within, IEA (4):
- HEM1 (5-aminolevulinate synthase)
- HEM2 (porphobilinogen synthase)
- HEM3 (hydroxymethylbilane synthase)
- HEM4 (uroporphyrinogen-III synthase)

Further genes annotated to more specific terms (8):
HEM15, CTRG_05324, MET1, CTRG_02022, COX15, MET8, HEM14, HEM13
